# Rheumatic Heart Disease

Organism: Homo sapiens
Source: Harmonizome dataset HuGE Navigator Gene-Phenotype Associations
Set type: phenotype
Association: gene-phenotype associations by automated GWAS curation
Measurement: genetic association by text-mining

A heart valve disease that is characterized by repeated inflammation with fibrinous repair. The cardinal anatomic changes of the valve include leaflet thickening, commissural fusion, and shortening and thickening of the tendinous cords.It is caused by an autoimmune reaction to Group A beta-hemolytic streptococci (GAS) that results in valvular damage. (Human Disease Ontology, DOID_0050827)

Genes (32):
ACE, AGT, AGTR1, C5, CTLA4, FCN2, GATA5, HLA-A, HLA-B, HLA-C, HLA-DQA1, HLA-DQB1, HLA-DRB1, HLA-DRB3, HLA-DRB5, IL10, IL1B, IL1RN, IL4, IL6, MASP2, MBL2, MEFV, NOS3, PTPN22,
TGFB1, TLR2, TLR4, TLR5, TNF, TNFAIP3, TRAF1
